# BAP1

Organism: Homo sapiens
Source: Enrichr library Enrichr Users Contributed Lists 2020
Set type: gene lists contributed by users
Resource: https://maayanlab.cloud/Enrichr

Down-regulated or lower (407):
CACNA1H, RCBTB1, TMEM86B, ALDH1A3, TFEC, SMAD9, MPC2, SLC25A10, KLF15, FGFR3, GLUD1, PPARGC1A, APOE, RHBDL3, EPHX1, AKR1C4, MAF, BCO2, PPM1L, THRA, CD80, ANXA9, SLC25A48, CNIH2, NOTCH1,
ANK3, DCAF8L2, LILRB5, GPR146, HES2, SOX2, CLDN3, CNTNAP3, ERN2, ARHGEF3, FBXW10B, SLC17A4, RAB26, PSPH, SCN1B, PPP1R14C, VSTM4, GLUD2, SLC6A19, HOXA7, CLIC4, NR5A2, MAP3K12, LRP6, TMT1A,
LLGL2, EYA3, CCDC160, KIF12, SNTA1, SH3RF3, CX3CL1, SLC7A7, SMTNL2, DIRAS2, LMTK1, UGT1A6, KIF26B, CDH16, SNX29P2, CAPN13, CAMK2D, GJB1, SHMT1, CYP4F11, DIO1, SLC27A3, REEP2, OVGP1, GGT1,
ZMAT4, TMEM229B, SLC22A13, MTHFR, GPD1, TPD52L1, SLC25A30, LILRB1, HECW2, EPHA6, LGALS4, FREM2, VAV3, GPRASP1, ELFN2, SLC17A3, GULP1, KCNMB4, PRB3, GALNT9, GALNT11, APOC1, LILRA1, FNIP2, UGDH,
SLC39A5, ZDHHC14, SGPP1, RAP1GAP, TEF, AFF1, EID3, TNFRSF17, UAP1L1, MYO7B, HSD17B14, GC, FSTL4, CCND2, ID4, PHYH, CDH22, AQP1, PTPN3, TUB, RNF183, TOB1, FAM222A, HPGD, VWA5B2,
ACMSD, LGALS2, ALDH2, FXYD2, CTTNBP2, SLC47A2, CYP4F2, SLC47A1, PRKAR2B, KCNF1, CDKL1, GSDMC, MAP2K6, NR1H4, CMBL, GADD45G, OSGIN1, GRB14, STAC2, ATP11C, GRAMD1B, HAVCR2, PRH2, RTN4RL1, PITPNC1,
GLCCI1, RAB40B, NRXN2, VEGFB, CLU, CHI3L1, CA2, ZBTB3, GPIHBP1, GCNT4, ABCC4, GGTLC3, MBNL1, NEBL, PPL, RHBG, IRF5, SSBP2, ENTPD8, BAIAP3, LRRC73, ELFN1, TNS1, SFRP4, TSPAN18,
CDH6, LILRA3, RGS9BP, SAMD5, TJP3, EPB41L4A, ESPN, AKR1B15, COL4A3, AKR1B10, FOXC1, GGTLC2, GBE1, HSD11B2, GGT2P, RIT1, PRR5, MTSS1, SSTR5, PRODH, VIPR2, CCR10, CRIP2, LILRA2, CILP,
SLC2A2, EFR3B, FLVCR2, ENO3, SRGAP1, COL9A3, KIAA1958, AKR1C2, SESN3, KCNJ2, JAKMIP1, SESN2, KLRB1, ENTPD5, CYP17A1, AUTS2, TNFRSF25, TERT, DCAF8L1, FTCD, FOXJ1, HMGA1, COBLL1, NMRK2, MCCC1,
SLCO2B1, BTG2, GPR143, LILRB2, ADAM23, DUSP13B, ZNF423, SPNS2, DPEP1, SCD, SLC7A11, MYT1, SAMD11, CNTNAP3C, MOB3B, TMEM37, WDFY3, GPBAR1, FAM227A, ADAMTS3, EPHA4, LRP5, SNX29, SOX8, TAS2R3,
GP1BA, DUSP9, C1QL3, SREBF1, PRB1, UGT1A7, SLC28A1, PCDH7, SYT13, ACO2, GDPD3, USP2, CACNA2D3, IL6R, IGFBP2, C1QL4, ID1, SERPINF2, TRIM67, GOT1, GPRC5D, RAB3D, AICDA, SYNE2, LILRA4,
GLI1, NOVA1, MAGI2, RUFY3, ASS1, CLCN5, S100A4, DMGDH, AKR1C3, AKR1C1, TRIM2, CIMIP2A, NRCAM, ACSL1, WNT5A, NUPR1, LEFTY2, PLXDC2, NKD2, SLC17A1, ZNF467, GPT2, PRH1, SLC6A13, TFDP2,
LENEP, KCNQ2, FSBP, CACNA1G, NRTN, RXRA, FGFR4, GPR162, AMBP, KCNJ16, KCNJ11, DOK6, CNTNAP3B, PIR, RENBP, ID3, DLK2, SEMA6A, PLEKHA7, RCOR2, STAG3, CHST11, SELENBP1, TMEM86A, SFRP5,
RAB40A, ENPEP, PLAC8, LAMA1, CD1D, PRB2, FAM151A, FBXW10, UGT1A10, ABCB6, TSKU, GGT3P, SLC22A12, ESR2, CAMKK1, DHRS3, IRX3, MCF2L, FOXE1, PCSK6, GPX3, ECH1, LDHD, HTRA3, LHX6,
SNX22, RAB3A, TSPAN33, PRB4, SLC29A4, IGSF6, SLC3A1, ACOT11, CKB, EPPK1, SLC29A3, MXD3, POR, PACSIN1, METTL9, CYS1, GGTLC1, GLIS2, LILRA6, TTC39A, BCL11B, ATP6AP1L, IMPA2, WNT9A, HNF4A,
SGK2, SPHK1, CYP4F3, SRCIN1, MEGF6, C2CD4C, DBP, SHROOM4, RTN4RL2, KCNH3, PSAT1, CYP4F12, SORCS2, ISM1, RDH5, SPSB2, VIL1, AIFM1, LRP2, SIPA1L1, OGDHL, ST3GAL4, BMF, UGT1A8, HPN,
ERBB3, CACNA2D1, CCDC110, RRAD, UGT1A9, ALX4, RAB40AL
